Kinase: INSR (insulin receptor)
Species: Homo sapiens
Database: KEA3, PTMsigDB library
Content: substrates from PTMsigDB

Substrates (14):
CCDC88C BLVRA IRS1 PHB1 PIK3R1 PPP2CA ARHGAP5 PTPN6 INSR NFKBIA DOK1 GAB1 PTEN PIK3R3
